Gene list: abnormal parathyroid gland morphology
Species: Mus musculus (genes given as human orthologs)
Database: Harmonizome dataset MPO Gene-Phenotype Associations
Description: any structural anomaly of one of the two small, paired endocrine glands, usually found embedded in the connective tissue capsule on the posterior surface of the thyroid gland; they secrete parathyroid hormone (PTH) that regulates calcium and phosphorous metabolism (Mammalian Phenotype Ontology, MP_0000678)
Link: http://www.informatics.jax.org/searches/Phat.cgi?id=MP:0000678
Set type: phenotype
Association: gene-phenotype associations from phenotyping studies of knockout mice
Measurement: association by various assays depending on phenotype

Genes (19):
RIPPLY3, VEGFA, ALDH1A2, HOXA3, CYP27B1, CASR, VDR, HOXA1, PAX9, TBX1, ECE1, PTH, PTHLH, CRKL, CHRD, EYA1, PHC1, GCM2, MEN1
